Organism: Sus scrofa
Source: Gene Ontology annotations
Aspect: molecular function
Evidence codes: EXP inferred from experiment; IEA electronic annotation; ISS sequence or structural similarity

Genes annotated directly (2):
- AKR1A1 (aldo-keto reductase family 1 member A1): enables, ISS; IEA
- CBR1 (carbonyl reductase 1): enables, EXP PMID:1597188; IEA

GO term: S-nitrosoglutathione reductase (NADPH) activity
Catalysis of the reaction: H+ + NADPH + S-nitrosoglutathione = NADP+ + S-(hydroxysulfenamide)glutathione.
Identifier: GO:0160163
Parent terms: is a oxidoreductase activity, acting on the CH-OH group of donors, NAD or NADP as acceptor
